Relations of Homo sapiens DEPDC7 in curated interaction databases, through Pathway Commons

DEPDC7 interacts with APOD (BioGRID) [PMID 33961781]; ARL13B (BioGRID) [PMID 35844135]; CDC5L (IntAct/BioGRID) [PMID 20467437]; CFTR (IntAct) [PMID 36012204]; DCAF15 (BioGRID) [PMID 31452512]; GTF2B (IntAct/BioGRID) [PMID 21988832]; ISG15 (BioGRID) [PMID 16009940]; KCNK3 (IntAct) [PMID 36012204]; NXF1 (BioGRID) [PMID 22658674]; RAB5B (IntAct/BioGRID) [PMID 26496610]; RHOB (BioGRID) [PMID 31871319]; SEPHS1 (BioGRID) [PMID 21516116]; SLX4 (IntAct) [PMID 19596235]; SNW1 (IntAct/BioGRID) [PMID 20467437]; TACC3 (IntAct/BioGRID) [PMID 26496610]; TIPARP (BioGRID) [PMID 35439318]; TNIP2 (BioGRID) [PMID 27609421]; XPO1 (BioGRID) [PMID 26673895]; ZNF526 (IntAct/BioGRID) [PMID 26496610].